Organism: Homo sapiens
Source: Harmonizome dataset DGIdb Drug Targets 2026
Set type: drug
Association: protein-drug associations by data aggregation and curation
Measurement: association by data aggregation

Genes (10):
- ROCK2 (Rho associated coiled-coil containing protein kinase 2)
- STK17A (serine/threonine kinase 17a)
- CSNK2A1 (casein kinase 2 alpha 1)
- ROCK1 (Rho associated coiled-coil containing protein kinase 1)
- STK3 (serine/threonine kinase 3)
- CLK2 (CDC like kinase 2)
- DYRK1A (dual specificity tyrosine phosphorylation regulated kinase 1A)
- BLK (BLK proto-oncogene, Src family tyrosine kinase)
- CLK4 (CDC like kinase 4)
- AURKB (aurora kinase B)

Gene set: BELUMOSUDIL
Link: https://dgidb.org/results?searchType=drug&searchTerms=BELUMOSUDIL
